GO term: thiamine pyrophosphate binding
Species: Saccharomyces cerevisiae S288C
Database: Gene Ontology annotations
Description: Binding to thiamine pyrophosphate, the diphosphoric ester of thiamine. Acts as a coenzyme of several (de)carboxylases, transketolases, and alpha-oxoacid dehydrogenases.
Identifier: GO:0030976
Synonyms: aneurine pyrophosphate binding; cocarboxylase binding; diphosphothiamin binding; thiamin pyrophosphate binding; TPP binding
Parent terms: is a vitamin binding; is a anion binding; is a cation binding; is a quaternary ammonium group binding; is a heterocyclic compound binding; is a sulfur compound binding
Aspect: molecular function
Evidence codes: IBA biological aspect of ancestor; IEA electronic annotation; NAS non-traceable author statement

Genes annotated directly (1):
- PXP1 (putative indolepyruvate decarboxylase family protein): enables, IEA; IBA

Genes annotated directly: enables, IEA (7):
- PDC6 (indolepyruvate decarboxylase 6)
- KGD1 (alpha-ketoglutarate dehydrogenase KGD1)
- PDC5 (indolepyruvate decarboxylase 5)
- ARO10 (phenylpyruvate decarboxylase ARO10)
- ILV2 (acetolactate synthase catalytic subunit)
- PDC1 (indolepyruvate decarboxylase 1)
- THI3 (branched-chain-2-oxoacid decarboxylase THI3)

Complexes and other annotated entities (1):
- Mitochondrial pyruvate dehydrogenase complex: enables, NAS PMID:18180296
